GO term: double-stranded RNA binding
Species: Xenopus tropicalis
Database: Gene Ontology annotations
Description: Binding to double-stranded RNA.
Identifier: GO:0003725
Synonyms: dsRNA binding
Parent terms: is a RNA binding
Aspect: molecular function
Evidence codes: IBA biological aspect of ancestor; IEA electronic annotation; ISS sequence or structural similarity

Genes annotated directly (5):
- dhx33 (DEAH-box helicase 33): enables, IEA; IBA
- ilf2 (interleukin enhancer binding factor 2): enables, ISS; IBA
- ilf3 (interleukin enhancer binding factor 3): enables, IEA; ISS; IBA
- prkrip1 (PRKR interacting protein 1): enables, IEA; IBA
- znf346 (zinc finger protein 346): enables, ISS; IEA; IBA

Genes annotated directly: enables, IEA (8):
dhx9, LOC100497952, LOC100498107, mrpl44, satpa, tarbp2, yrdc, yrdcl

Genes annotated directly: enables, IBA (19):
adad1, adad2, adar, adarb1, adarb2, aptx, dgcr8, dhx58, ifih1, prkra, rc3h1, rigi, sco2, sidt1, sidt2, stau1, strbp, tlr3, zfr
